Disease: neuronal intranuclear inclusion disease
Species: Xenopus tropicalis
Database: Alliance of Genome Resources disease annotations
Description: A neurodegenerative disease that is characterized by a wide range of clinical manifestations, including pyramidal and extrapyramidal symptoms, cerebellar ataxia, cognitive decline and dementia, peripheral neuropathy, and autonomic dysfunction, and that has material basis in heterozygous repeat expansion (CGG) in the 5-prime untranslated region of the NOTCH2NLC gene on chromosome 1q21.
Identifier: DOID:0081294
Synonyms: NIID
Parent terms: is a autosomal dominant disease; is a neurodegenerative disease
Evidence codes: IEA electronic annotation

Associated genes (1):
- optn (optineurin): marker via orthology, IEA based on OPTN (Hsa)
